Organism: Mus musculus (genes given as human orthologs)
Source: Harmonizome dataset ENCODE Histone Modification Site Profiles
Set type: histone modification site profile
Association: gene-histone modification site profile associations by modification of histone near gene in cell line
Measurement: histone DNA-binding by ChIP-seq

Genes (1900):
A1BG, A2M, AADACL3, AADACL4, ABCA5, ABCC8, ABCD2, ABCG2, ABRACL, ABTB2, ACMSD, ACOT1, ACOT11, ACOT2, ACOT4, ACOT6, ACP3, ACSS3, ACTG1, ACTL10, ACTN1, ACVR1C, ADAM12, ADAM28, ADAM7,
ADAMTS1, ADAMTS16, ADAMTS17, ADAMTS18, ADAMTS19, ADAMTS20, ADAMTS5, ADAMTS7, ADAMTSL3, ADAP2, ADARB1, ADCY2, ADCY5, ADCY8, ADCY9, ADGRA2, ADGRA3, ADGRB2, ADGRB3, ADGRF4, ADGRL3, ADGRL4, ADRA1A, ADRA1D, ADRA2A,
ADRA2C, ADRB1, ADRB3, AFAP1L2, AFG2B, AGAP2, AGBL1, AGBL4, AGO4, AGPAT3, AHR, AIG1, AIPL1, AIRN, AJM1, AJUBA, AK4, AKAIN1, AKAP11, AKAP13, AKIP1, ALCAM, ALDH1A2, ALK, ALKAL2,
ALKBH7, ALX1, ALX3, AMER2, AMER3, AMH, AMN, AMOTL2, ANK1, ANKRD33B, ANKRD34A, ANKRD34B, ANKRD34C, ANKRD44, ANKRD50, ANKRD63, ANKRD9, ANKS1B, ANO4, ANO5, ANTXRL, AP5Z1, APLP1, APOB, APOH,
APP, AR, ARAP2, ARHGAP18, ARHGAP20, ARHGAP24, ARHGAP26, ARHGAP28, ARHGAP29, ARHGEF17, ARHGEF26, ARHGEF7, ARL4C, ARL9, ARSJ, ASAP2, ASCL2, ASCL4, ASCL5, ASIC1, ASPNAT, ASTN2, ASXL3, ATE1, ATF3,
ATF4, ATF7IP, ATOH1, ATOH8, ATOSA, ATP1B1, ATP8B1, AUTS2, AVPR1A, B3GAT1, B4GALT5, BARHL1, BARX1, BARX2, BASP1, BCCIP, BCKDHB, BCL11B, BCL2, BCO1, BCOR, BDNF, BEAN1, BEND4, BEND6,
BEND7, BEST1, BGLAP, BHLHE22, BHLHE40, BICDL1, BMP2, BMP3, BMP6, BMP8A, BMPER, BMPR1A, BNC1, BNC2, BOK, BOLA1, BOLL, BRINP1, BRINP3, BRSK2, BTBD3, BTNL2, C10orf71, C11orf16, C11orf96,
C16orf78, C16orf95, C1orf87, C1QL1, C1QL2, C1QL4, C1QTNF4, C2CD4A, C2CD4B, C2CD4C, C2CD4D, C2orf72, C3orf80, C4orf36, C6orf118, C8orf88, C9orf152, CABCOCO1, CABLES1, CABP7, CACHD1, CACNA1A, CACNA1B, CACNA1H, CACNA1S,
CACNA2D1, CACNG1, CACNG2, CACNG4, CADM2, CADM3, CADPS, CADPS2, CALN1, CAMK1D, CAMK2B, CAMK2D, CAMK2N1, CAPN10, CAPN13, CAPN2, CAPN8, CAPNS2, CAPZA3, CARD10, CARD14, CARTPT, CASK, CASKIN1, CATSPERG,
CAVIN4, CBLN2, CBR3, CCDC122, CCDC125, CCDC149, CCDC172, CCDC177, CCDC30, CCDC90B, CCER1, CCL2, CCL8, CCN1, CCNA1, CCNO, CCSER1, CD300C, CD300E, CD300LD, CD40, CD48, CD96, CDC14B, CDC42BPB,
CDC50B, CDH2, CDH22, CDH23, CDH7, CDH8, CDK14, CDK4, CDK5R2, CDKN1C, CDKN2A, CDR2L, CDV3, CDX1, CDX2, CEBPA, CEBPD, CECR2, CELF4, CELSR1, CELSR2, CELSR3, CEP112, CEP164, CEP170B,
CES2, CFAP107, CFAP299, CFAP43, CFAP58, CGAS, CGNL1, CHAT, CHD7, CHGA, CHL1, CHODL, CHPT1, CHRM2, CHRM4, CHRNA7, CHST12, CHST2, CHST4, CHST7, CHSY3, CIART, CIMAP1B, CKAP4, CKB,
CLCN4, CLDN1, CLDN17, CLDN18, CLDN23, CLDN3, CLDN7, CLDN8, CLEC10A, CLEC12A, CLEC14A, CLEC2D, CLIC5, CLIC6, CLIP4, CLMP, CLNK, CLSTN1, CLSTN2, CMTM1, CMTM4, CMTM7, CNKSR2, CNMD, CNN3,
CNR1, CNTLN, CNTN4, CNTNAP5, COBLL1, COCH, COL11A1, COL25A1, COL26A1, COLEC12, COLGALT2, COMP, COX5A, CPEB1, CPNE4, CPNE5, CPNE8, CRACDL, CRCT1, CREB5, CRHR1, CRIP2, CRISPLD1, CRNN, CRPPA,
CRTAC1, CRY1, CRYBG1, CSHL1, CSRNP3, CSRP2, CTNNA2, CTNND2, CTSC, CUX1, CUX2, CXADR, CXCL12, CXXC4, CYP1B1, CYP21A2, CYP26A1, CYP2J2, CYP2R1, CYP39A1, CYP3A5, CYP4V2, CYP7B1, CYRIA, CYTIP,
CYTL1, CYYR1, DACH1, DACT1, DAP, DBX1, DBX2, DCAF12L1, DCAF12L2, DCC, DCLK1, DCLK2, DDX17, DDX24, DDX4, DDX43, DENND3, DENND5B, DES, DGKB, DGKH, DGKI, DIP2C, DISP3, DKK2,
DKK3, DLD, DLGAP2, DLGAP3, DLGAP4, DLX2, DMRT2, DMRTA1, DNAH5, DNAH8, DNAH9, DNAJA4, DNAJB3P, DNAJB8, DNAJC6, DNER, DNMT3A, DOC2B, DOCK3, DOCK8, DOCK9, DOK6, DOP1B, DPP10, DPP6,
DPYD, DPYSL3, DPYSL5, DRGX, DSEL, DSP, DTD2, DTNB, DTX4, DUSP2, DUSP4, DUSP8, EBF2, EBF4, ECEL1, EDIL3, EEF1D, EEF2, EEIG2, EFCC1, EFNA5, EGLN1, EGR3, EGR4, EID1,
EIF2B5, ELAVL2, ELAVL3, ELF2, ELFN1, ELMO1, ELOVL2, EMB, EML2, EMX2, EMX2OS, EN2, ENAH, ENC1, ENPEP, ENPP1, ENPP5, ENTREP2, EOMES, EPB41L2, EPCAM, EPHA3, EPHA5, EPHA7, EPHB3,
EPOP, EPS8, EPSTI1, ERC2, ERICH3, ERMN, ETS1, ETV1, EVA1C, EYA2, F2RL1, F3, FAM110C, FAM135A, FAM171A1, FAM174B, FAM174C, FAM181B, FAM184A, FAM187B, FAM20C, FAM216B, FAM228B, FAM234A, FAM3C,
FAM43B, FAM78A, FAM81A, FAM89A, FAT4, FBLL1, FBN1, FBN2, FBP1, FBXL21P, FBXL7, FBXO22, FBXO27, FBXO46, FCN1, FERD3L, FERMT2, FEV, FEZF1, FGD4, FGF12, FGF13, FGF14, FGF18, FGF2,
FGF4, FGF8, FGF9, FGFR1, FGFR3, FHIT, FIGN, FJX1, FLG2, FLI1, FLNC, FLOT1, FLRT3, FLT1, FMNL1, FMNL2, FNBP1L, FNDC10, FNDC3B, FOSL2, FOXA1, FOXA2, FOXC1, FOXD1, FOXD2,
FOXD4, FOXE1, FOXE3, FOXF2, FOXG1, FOXI2, FOXL2, FOXL3-OT1, FOXO1, FOXQ1, FOXRED2, FREM2, FRMD3, FSCN1, FST, FXYD5, FYB2, FZD1, FZD2, FZD6, FZD8, FZD9, GAB1, GABRA2, GABRA4,
GABRA5, GABRB2, GABRB3, GABRG1, GAD1, GAD2, GALNT13, GALNT16, GALNT3, GALNT4, GALNT5, GALNT6, GALR1, GALR3, GANAB, GAP43, GAS2L3, GAS6, GATA6, GBP6, GBX1, GC, GCGR, GCNT4, GDF10,
GDF15, GDF7, GDI2, GFI1, GFOD1, GFRA2, GIPC3, GJB2, GJC1, GJD2, GJD3, GK, GK2, GKAP1, GLI3, GLIS1, GLRA1, GLRB, GLT1D1, GM2A, GML, GNAI1, GNAQ, GNAS, GNG12,
GNG4, GOLIM4, GP1BB, GP2, GP5, GPAT3, GPC1, GPC2, GPC5, GPR12, GPR135, GPR137C, GPR150, GPR153, GPR158, GPR176, GPR25, GPR39, GPR4, GPR62, GPRC5D, GPRIN1, GRAMD1B, GRAMD4, GRB10,
GRB14, GREM1, GREM2, GRIA1, GRID1, GRID2, GRIK1, GRIK4, GRIN1, GRIN2A, GRIN2C, GRIN2D, GRIP1, GRM3, GRM5, GRM7, GRM8, GSC2, GSG1L, GSTO1, GSTO2, GSTP1, GSX1, GUCA1B, GUCY1A1,
GUCY1B1, GUCY2EP, GXYLT2, GYG1, H1-10, H2AC20, H2AX, H2BC21, H2BC27P, HAND2, HAPLN2, HAPLN4, HCN1, HCN4, HDAC7, HDDC3, HDGFL1, HDGFL3, HEATR5A, HECW2, HENMT1, HES5, HIC1, HIVEP2, HIVEP3,
HLA-A, HLA-DQB1, HLA-G, HLF, HMX1, HMX2, HMX3, HOOK1, HOXA13, HOXA4, HOXA5, HOXA7, HOXC12, HOXC13, HOXD1, HOXD13, HOXD8, HOXD9, HPCAL1, HPGD, HRH2, HRK, HS3ST1, HS3ST2, HS3ST3A1,
HS3ST3B1, HS3ST5, HSD3B1, HSD3B2, HSF4, HSF5, HSFY2, HSPA1A, HSPA1B, HSPA1L, HSPA2, HSPB1, HTR1B, HTR5BP, HTR6, HTR7, HTRA4, HYKK, ICA1, ICA1L, ID3, IDH3A, IER5L, IFI16, IFI44,
IFI44L, IFNE, IFNG, IGDCC3, IGDCC4, IGF1, IGF1R, IGF2-AS, IGF2BP2, IGF2R, IGFBP1, IGFBP3, IGFBP7, IGSF11, IGSF5, IHH, IL18BP, IL1RAP, IL1RAPL2, IL22, ILKAP, IMPACT, INA, INHA, INSIG1,
INSM1, INSM2, IRAG2, IRAK3, IRF2BPL, IRX6, ISL1, ISM1, ITGA3, ITGB5, ITGBL1, ITLN1, ITM2C, ITPRIPL2, JAG2, JAKMIP2, JAKMIP3, JAM2, JAM3, JAZF1, JCAD, JDP2, JPH1, JPH3, JSRP1,
JUN, KBTBD12, KBTBD13, KBTBD6, KBTBD7, KCNA3, KCNA4, KCNA7, KCNB1, KCNC1, KCNC2, KCNC3, KCNC4, KCND2, KCND3, KCNG3, KCNH7, KCNH8, KCNIP1, KCNJ1, KCNJ3, KCNJ5, KCNJ6, KCNK13, KCNK3,
KCNK4, KCNK9, KCNMA1, KCNMB1, KCNMB4, KCNN2, KCNQ2, KCNQ3, KCNQ5, KCNT2, KCNV2, KCTD12, KCTD8, KDM3B, KDM8, KHDRBS2, KIAA0513, KIF13A, KIF26B, KIF2B, KIF3C, KIF6, KIRREL3, KLC3, KLF12,
KLF14, KLF15, KLF2, KLF4, KLHL1, KLHL22, KLHL3, KLKB1, KLRB1, KLRG2, KPLCE, KPNA1, KRT1, KRT23, KRT39, KRT4, KRT40, KRT5, KRT6A, KRT7, KRT72, KRT75, KRT80, KRTAP1-3, KRTAP1-4,
KRTAP1-5, KRTAP12-1, KRTAP12-2, KRTAP13-1, KRTAP13-2, KRTAP16-1, KRTAP19-1, KRTAP19-5, KRTAP2-1, KRTAP2-4, KRTAP21-1, KRTAP22-2, KRTAP24-1, KRTAP3-1, KRTAP3-2, KRTAP3-3, KRTAP4-1, KRTAP4-2, KRTAP4-3, KRTAP4-6, KRTAP4-7, KRTAP4-8, KRTAP4-9, KRTAP6-1, KRTAP6-2,
KRTAP7-1, KRTAP9-1, KRTAP9-3, KRTAP9-9, KSR2, L3MBTL3, L3MBTL4, LACC1, LAMP5, LARGE1, LATS2, LBX1, LCE1B, LCE1C, LCE1D, LCE1E, LCE1F, LCE3A, LCP2, LDAH, LDOC1, LEMD1, LFNG, LGI2, LHCGR,
LHX1, LHX2, LIN28A, LIN7A, LINGO2, LMO3, LMX1B, LOC100505478, LOC285423, LOC389895, LOC646862, LORICRIN, LOX, LOXL1, LPGAT1, LRATD1, LRATD2, LRCH1, LRFN5, LRIG1, LRP11, LRP3, LRRC10B, LRRC4, LRRC4C,
LRRC66, LRRC7, LRRIQ1, LRRN1, LRRTM1, LRTM1, LSAMP, LSR, LTBP1, LTBP2, LTBR, LURAP1L, LUZP1, LY9, LYPD2, LYPD6, LYPD6B, LYPLAL1, LYZL4, MAB21L1, MAB21L2, MACC1, MACIR, MACROD2, MAFA,
MAGEB4, MAGEL2, MAGI1, MAGI2, MAGI3, MAL2, MAML3, MAN1A1, MAN1C1, MAN2A1, MANEAL, MAP1B, MAP2, MAP3K5, MAP3K9, MAP4K4, MAP6, MAP7, MAP7D2, MAPK10, MAPK4, MAPK8IP1, MAPK8IP2, MAPT, MARCHF11,
MARCKS, MARK1, MARVELD1, MASP1, MAST4, MB21D2, MCTS2, MCUB, MDFI, MDFIC, MDGA1, MDGA2, MECOM, MED12L, MEDAG, MEGF11, MEGF9, MEIOC, MEIS2, MEOX2, MEPCE, MEX3B, MFHAS1, MGAT3, MGAT5B,
MGLL, MGMT, MGST1, MIAT, MICAL2, MICU2, MIER2, MIF, MIIP, MINAR1, MINAR2, MIR1193, MIR1199, MIR1251, MIR137, MIR184, MIR203A, MIR26B, MIR326, MIR345, MIR494, MIR543, MIR759, MIR876, MLIP,
MLLT1, MLXIPL, MMD, MME, MMP17, MMP23B, MNDA, MORC2, MRAS, MREG, MRPL36, MSANTD3, MSI1, MSX1, MTCL2, MTNR1A, MTRF1, MTUS2, MUSK, MYCN, MYF5, MYF6, MYH2, MYH8, MYO10,
MYO1B, MYO5A, MYOCD, MYPOP, MYRIP, N4BP2L1, N4BP3, NAA11, NAGS, NALCN, NALF1, NALF2, NAPB, NBEA, NBL1, NCAM1, NCAM2, NCF2, NCOA4, NCS1, NDST3, NDUFA13, NDUFA6, NECAP2, NECTIN3,
NEGR1, NELL2, NEO1, NES, NETO1, NEURL1, NEURL1B, NEUROD2, NEUROG2, NEXMIF, NFATC1, NFIA, NFIB, NFKB1, NHSL3, NKAIN2, NKD1, NKTR, NKX2-4, NKX2-5, NKX3-2, NKX6-1, NLRP6, NMNAT2, NMUR2,
NNAT, NOTUM, NOX4, NPAS1, NPAS2, NPAS3, NPBWR1, NPFFR2, NPHP3, NPR1, NPS, NPTX1, NPTXR, NPY2R, NR0B1, NR2E1, NR2F1, NR4A1, NRARP, NRCAM, NRG1, NRG3, NRIP3, NRP2, NRTN,
NSD1, NSG1, NSUN7, NT5C2, NTN1, NTNG1, NTRK3, NUDT10, NUDT11, NUDT16, NWD2, NXNL2, NYAP2, OBSCN, OBSL1, OFCC1, OLFM3, OLFM4, OLIG1, OLIG2, ONECUT2, ONECUT3, OPCML, OPN5, OR10G9,
OR10J1, OR10J3, OR10S1, OR12D2, OR12D3, OR4C3, OR4D6, OR56B1, OR5V1, OR6X1, OR8I2, OSBPL6, OTOL1, OTUD1, OTULINL, OVOL1, OVOL2, P3H2, PABPC4L, PACSIN1, PAH, PAK5, PALM2AKAP2, PANK1, PANK3,
PANX2, PAPPA, PAPPA2, PAQR9, PARD3, PARD3B, PARP12, PARP16, PARVA, PATJ, PAX2, PAX9, PBX1, PCBD1, PCBP2, PCDH1, PCDH10, PCDH11X, PCDH15, PCDH18, PCDH19, PCDH20, PCDH9, PCDHA1, PCDHA10,
PCDHA11, PCDHA12, PCDHA3, PCDHA4, PCDHA5, PCDHA6, PCDHA7, PCDHA8, PCDHA9, PCDHAC1, PCDHAC2, PCDHB1, PCDHB10, PCDHB11, PCDHB12, PCDHB14, PCDHB15, PCDHB3, PCDHB4, PCDHB6, PCDHB7, PCDHB9, PCDHGA11, PCDHGA12, PCDHGA5,
PCDHGB2, PCDHGB3, PCDHGB4, PCDHGB5, PCDHGB6, PCDHGB7, PCDHGC3, PCGF2, PCLO, PCNX1, PCNX2, PCOLCE2, PCP4, PCSK2, PCSK6, PDCD7, PDE3B, PDE4B, PDE4DIP, PDE5A, PDE8A, PDGFA, PDGFB, PDGFC, PDPN,
PDZRN4, PEG10, PEG3, PELI2, PFN2, PFN3, PFN4, PGCKA1, PGK1, PGR, PHACTR1, PHC2, PHGDH, PHLDA2, PHLDB2, PHLPP1, PHYHIPL, PID1, PIK3C2B, PIK3IP1, PIK3R6, PIM3, PINK1, PITPNM3, PKD2,
PLAGL1, PLBD1, PLCB1, PLCB4, PLCL1, PLCZ1, PLD6, PLEK2, PLEKHG3, PLEKHG4, PLK2, PLPP3, PLPPR4, PLPPR5, PLXNB1, PLXNB2, PLXND1, PM20D2, PMP22, PNLIP, PNLIPRP1, PNLIPRP2, PNMA2, PNMA8B, PNPLA3,
PODXL2, POGK, POU3F1, POU3F2, POU3F3, POU4F1, POU4F3, PPARG, PPARGC1A, PPFIA2, PPM1E, PPM1L, PPP1R14C, PPP1R26, PPP1R36, PPP1R3B, PPP2R2B, PPP2R2C, PPP2R3A, PPP2R5A, PPP3CC, PPP4R4, PRAMEF20, PRAMEF6, PRELID2,
PREX1, PRF1, PRICKLE2, PRIMA1, PRKAA2, PRKAR2A, PRKCZ, PRKD1, PRKD3, PRKG2, PRLHR, PROP1, PROSER2, PRPSAP1, PRR16, PRR18, PRR23A, PRSS12, PSMB5, PSMD14, PSPN, PTCHD1, PTCHD4, PTGDR2, PTGFRN,
PTGS2, PTPDC1, PTPN20, PTPRD, PTPRF, PTPRJ, PTPRK, PTPRN2, PTPRO, PTPRR, PTPRS, PUS7, PVT1, PXDC1, PXYLP1, PYGO1, PZP, QNG1, QPCT, RAB15, RAB23, RAB39A, RAB6B, RABEP2, RABIF,
RADIL, RALGPS2, RALYL, RAMP1, RANBP17, RAP1GAP2, RAPH1, RASAL2, RASD2, RASEF, RASGEF1C, RASGRP3, RASIP1, RASSF10, RASSF3, RASSF5, RASSF9, RAVER2, RBM46, RBMXL2, RBPMS2, REEP1, REG3A, REG3G, RELN,
RGMA, RGMB, RGS2, RGS5, RGS7, RGS7BP, RGS9, RHBDF1, RHOB, RHOQ, RIBC2, RIMKLA, RIMKLB, RIMS1, RIMS2, RIMS4, RIN3, RIPK4, RIPPLY3, RMST, RND3, RNF157, RNF186, RNF207, RNF217,
RNF220, RNF26, RNPEP, ROBO2, RORA, RPE, RPL10L, RPL22, RPP25, RPRM, RPS4Y2, RPS6KA1, RPS6KA2, RPS6KA5, RRAS2, RRN3, RRS1, RSPO1, RTN1, RTN4R, RTN4RL1, RTN4RL2, RTP2, RTRAF, RUNDC3B,
RUNX1T1, RUNX2, RUSC2, RXRA, RYR3, S100A11, SACK1F, SALL3, SAMD4A, SAMD5, SASH1, SATB2, SBF2, SCAMP1, SCARF2, SCGB2B2, SCHIP1, SCMH1, SCN1A, SCN2A, SCN3B, SCN7A, SCN9A, SCNN1A, SCX,
SCYL1, SDC3, SEC14L1, SEC16B, SEL1L3, SELENON, SEMA5A, SEMA5B, SEMA7A, SENP6, SERP2, SERPINA1, SERPINA10, SERPINA3, SERPINE2, SERTAD4, SERTM1, SEZ6, SFRP2, SGCB, SGCD, SGCE, SGK3, SGO2, SGPP1,
SH2B2, SH3GL3, SH3RF3, SHANK3, SHB, SHC3, SHE, SHISA2, SHISA3, SHISA8, SIM2, SIRPA, SIX1, SIX2, SIX3, SKOR1, SLC10A6, SLC12A2, SLC12A5, SLC14A2, SLC16A11, SLC16A14, SLC17A6, SLC18A3, SLC1A6,
SLC22A15, SLC22A3, SLC25A19, SLC25A2, SLC25A27, SLC25A29, SLC25A31, SLC27A6, SLC30A3, SLC35D3, SLC35E3, SLC35E4, SLC35F1, SLC35F4, SLC35G2, SLC38A11, SLC41A2, SLC45A3, SLC4A4, SLC51A, SLC5A5, SLC5A7, SLC60A2, SLC6A15, SLC6A3,
SLC6A5, SLC7A10, SLC7A2, SLC8B1, SLC9A2, SLC9A9, SLCO4C1, SLCO6A1, SLITRK1, SLITRK4, SMAD1, SMAD6, SMAD9, SMAGP, SMARCA2, SMARCA5, SMARCAD1, SMC1B, SMCP, SMTNL2, SMYD2, SNAP25, SNAP91, SNCB, SNED1,
SNORD37, SNTA1, SNTG2, SNURF, SNX18, SNX24, SNX7, SOCS1, SOCS3, SOHLH2, SORBS2, SORCS1, SORL1, SOWAHA, SOWAHB, SOX1, SOX12, SOX13, SOX18, SOX2, SOX21, SOX3, SOX30, SOX4, SOX7,
SP5, SP9, SPAG17, SPARCL1, SPATA13, SPATA19, SPATA6, SPATA7, SPATS2, SPATS2L, SPEM2, SPHKAP, SPMIP4, SPOCK1, SPOCK3, SPON1, SPOUT1, SPP1, SPRR1A, SPRR2B, SPRR2E, SPRR3, SPRR4, SPSB4, SPTBN2,
SRC, SRGAP3, SRRT, SSTR1, SSX2IP, ST6GAL2, ST6GALNAC2, STAC2, STAG3, STAMBPL1, STC1, SULT1B1, SULT2A1, SUMO3, SUSD3, SV2B, SVEP1, SYCE3, SYCN, SYDE2, SYNDIG1, SYNE2, SYNM, SYNPO2, SYT1,
SYT10, SYT16, SYT6, SYT7, TACR1, TACR3, TAF7L, TAFA1, TAFA4, TANC2, TAPBP, TARBP1, TASOR, TASP1, TBC1D2, TBC1D2B, TBR1, TBX15, TBX18, TBX2, TBX21, TBXAS1, TCF7L1, TCF7L2, TCFL5,
TCHHL1, TDRD5, TDRD9, TEKT3, TEKTL1, TESC, TESMIN, TFAP2A, TFAP2C, TFAP2D, TFAP2E, TFF1, TFF2, TGFB2, TGFBR3, TGM5, TIGD5, TIMP3, TLE1, TLE3, TLL1, TLNRD1, TLR3, TLR4, TLX2,
TM4SF4, TMCO5B, TMED9, TMEFF1, TMEFF2, TMEM117, TMEM121B, TMEM132C, TMEM150C, TMEM158, TMEM163, TMEM178A, TMEM181, TMEM185B, TMEM200B, TMEM229A, TMEM247, TMEM267, TMEM270, TMEM273, TMEM47, TMEM72, TMPRSS12, TMTC1, TNFSF10,
TNFSF11, TNFSF15, TNRC18, TNS3, TNXB, TOX3, TP73, TPBG, TPBGL, TPD52, TRABD2B, TRAF3, TRAM1L1, TRANK1, TRHDE, TRIB2, TRIL, TRIM17, TRIM32, TRIM44, TRIM47, TRIM52, TRIM62, TRIM67, TRIM71,
TRIM9, TRIML1, TRIML2, TRNP1, TRPC1, TRPC4, TRPS1, TSC22D1, TSPAN13, TSPAN5, TSPAN8, TSSK6, TTC14, TTC21B, TTC34, TTL, TTLL13, TTLL3, TTLL9, TTN, TUBB6, TUG1, TUSC1, TUSC3, TWIST1,
TWIST2, TXNDC16, TYMP, TYRP1, UBE2D1, UBE2D4, UBE2E2, UBE2U, UBTD2, UCHL1, UCN, UGGT2, UGT8, UHRF2, UIMC1, UNC13B, UNC13C, UNC5A, UNC5D, UNC79, UNC80, UNC93A, UNCX, UPP2, UROS,
USP29, USP35, USP43, USP51, UST, UTF1, VAMP3, VANGL1, VAX1, VEGFC, VGF, VGLL3, VILL, VIPR1, VIPR2, VLDLR, VSIG10, VSIG8, VSTM2L, VSX2, VWA5B2, WDR5B, WDR72, WFIKKN2, WIPF1,
WNK2, WNT2B, WNT4, WNT5A, WNT5B, WNT9A, WRAP73, WT1, WTIP, WWTR1, XIST, XKR4, YAP1, YBX2, ZAR1, ZBTB10, ZBTB22, ZBTB42, ZCCHC14, ZCWPW1, ZDBF2, ZFP37, ZFYVE28, ZIC1, ZIC2,
ZIC3, ZIC5, ZIK1, ZNF14, ZNF180, ZNF202, ZNF23, ZNF280D, ZNF354B, ZNF385B, ZNF462, ZNF474, ZNF503, ZNF518A, ZNF616, ZNF618, ZNF648, ZNF704, ZNF711, ZNF773, ZNF804A, ZNF827, ZNRF4, ZRSR2P1, ZSWIM6

Gene set: H3K9me3_G1E_mm9_1
